Organism: Mus musculus
Source: TFLink, small-scale evidence

Targets (1):
- Rac1 (Rac family small GTPase 1): inferred by curator [TRRUST]; PMID 29087512, 21645877

Transcription factor: Fmr1 (fragile X messenger ribonucleoprotein 1)
